Phenotype: abnormal neurohypophysis development
Species: Mus musculus
Database: Mouse Genome Informatics, Mammalian Phenotype annotations of single-gene genotypes
Description: aberrant formation or incomplete differentiation of the posterior lobe of the pituitary gland which develops as a neurohypophyseal bud, a depression in the neuroectoderm of the floor of the hypothalamus; the infundibulum, another diverticulum from the inferior aspect of the diencephalon, develops as an outgrowth of the neurohypophyseal bud and connects the neurohypophysis to the hypothalamus; the neurohypophysis develops as the infundibulum grows inferiorly from the diencephalon to meet the developing adenohypophysis (anterior pituitary lobe); the fully developed neurohypophysis consists of the infundibulum and the pars nervosa; the neural connection between the hypothalamus and pars nervosa is through the hypothalamohypophyseal tract that develops within the infundibulum
Identifier: MP:0013338
Synonyms: abnormal neurophysis development; abnormal posterior pituitary development; abnormal posterior pituitary gland development; abnormal posterior pituitary lobe development
Parent terms: is a abnormal pituitary gland development; is a abnormal neurohypophysis morphology
Child terms with annotated genes: abnormal infundibular recess of third ventricle morphology (1)

Genes whose perturbation gives this phenotype (1):
- Fgf10 (fibroblast growth factor 10): Fgf10<tm1Ska>/Fgf10<tm1Ska> PMID:11062007

Further genes annotated to more specific terms (1):
Nkx2-1
